Organism: Homo sapiens
Source: Rat Genome Database disease ontology annotations
Evidence codes: IAGP association of genotype and phenotype

Genes annotated directly (1):
- TK2 (thymidine kinase 2): IAGP from ClinVar; IAGP from ClinVar PMID:12682338; IAGP from ClinVar PMID:15639197; 7 more

Disease: Mitochondrial DNA Depletion Syndrome, Myopathic Form
Identifier: DOID:9002774
Synonyms: Mitochondrial DNA Depletion Myopathy, Autosomal Recessive
Parent terms: is a mitochondrial DNA depletion syndrome; is a muscular disease
Child terms with annotated genes: mitochondrial DNA depletion syndrome 2 (1)
